Organism: Homo sapiens
Source: Probes & Drugs

Targets (8):
- DRD2 (dopamine receptor D2): biochemical pActivity 6.59; cellular pActivity 7.18
- DRD3 (dopamine receptor D3): biochemical pActivity 6.52; cellular pActivity 6.77
- DRD4 (dopamine receptor D4): biochemical pActivity 6.26; cellular pActivity 6.89
- GRIN1 (glutamate ionotropic receptor NMDA type subunit 1): biochemical pActivity 7.33
- HTR1A (5-hydroxytryptamine receptor 1A): biochemical pActivity 5.38
- HTR2A (5-hydroxytryptamine receptor 2A): biochemical pActivity 5.22
- HTR3A (5-hydroxytryptamine receptor 3A): biochemical pActivity 7.5
- SIGMAR1 (sigma receptor chaperone 1): biochemical pActivity 7.12

Compound: PPP, S(-)-3
